Structure: ABplppaaap
Species: Caenorhabditis elegans
Database: Alliance of Genome Resources curated wild-type expression
Description: embryonic cell
Identifier: WBbt:0006696
Parent terms: is a apoptotic cell; is a embryonic cell

Genes expressed here (3):
- egl-18 (Putative transcription factor egl-18): (Nematoda Life Stage, in situ reporter) PMID:11532911
- elt-6 (Transcription factor elt-6): (Nematoda Life Stage, in situ reporter) PMID:11532911
- ten-1 (EGF-like domain-containing protein;Teneurin-1;Tox-GHH domain-containing protein): (Nematoda Life Stage, in situ reporter) PMID:15936327
